Organism: Homo sapiens
Source: miEAA, miRPathDB Reactome mature

microRNAs (7):
hsa-let-7a-5p hsa-miR-143-3p hsa-miR-181a-5p hsa-miR-193a-3p hsa-miR-27a-3p hsa-miR-514a-5p hsa-miR-543

microRNA set: RAS signaling downstream of NF1 loss-of-function variants
